# TOMELUKAST

Organism: Homo sapiens
Source: Probes & Drugs

Targets (15):
- CYSLTR1 (cysteinyl leukotriene receptor 1): modulator; biochemical pActivity 6.22
- PTGS2 (prostaglandin-endoperoxide synthase 2): biochemical pActivity 4.36
- CYSLTR2 (cysteinyl leukotriene receptor 2): biochemical pActivity 6.16
- KMT2A (lysine methyltransferase 2A): biochemical pActivity 4.85
- PTGS1 (prostaglandin-endoperoxide synthase 1): biochemical pActivity 4.36
- ALOX5 (arachidonate 5-lipoxygenase): biochemical pActivity 4.72
- FBXO3 (F-box protein 3): biochemical pActivity 4.65
- RORC (RAR related orphan receptor C): biochemical pActivity 4.9
- TSHR (thyroid stimulating hormone receptor): biochemical pActivity 4.7
- MEN1 (menin 1): biochemical pActivity 4.85
- TGR: biochemical pActivity 4.1
- CYP3A4 (cytochrome P450 family 3 subfamily A member 4): biochemical pActivity 5.6
- LMNA (lamin A/C): biochemical pActivity 4.95
- ALOX15 (arachidonate 15-lipoxygenase): biochemical pActivity 4.4
- GLA (galactosidase alpha): biochemical pActivity 5.15
